Organism: Danio rerio
Source: Gene Ontology annotations
Aspect: biological process
Evidence codes: IBA biological aspect of ancestor; IEA electronic annotation

Genes annotated directly (4):
- zfyve27 (zinc finger, FYVE domain containing 27): involved in, IEA
- rtn1b (reticulon 1b): involved in, IBA
- rtn2a (reticulon 2a): involved in, IBA
- rtn3 (reticulon 3): involved in, IBA

GO term: endoplasmic reticulum tubular network formation
The aggregation, arrangement and bonding together of a set of components to form the endoplasmic reticulum (ER) tubular network. The ER tubular network is the ER part that comprises the membranes with high curvature in cross-section.
Identifier: GO:0071787
Synonyms: endoplasmic reticulum tubular network assembly; ER tubular network assembly; ER tubular network formation
Parent terms: is a cellular component assembly; is a endoplasmic reticulum tubular network organization
